Organism: Rattus norvegicus
Source: miEAA, GO Annotations indirect mature

microRNAs (7):
- rno-miR-107-3p
- rno-miR-18a-5p
- rno-miR-1-3p
- rno-miR-423-3p
- rno-miR-24-3p
- rno-let-7a-5p
- rno-miR-350

microRNA set: glucose metabolic process (GO:0006006)
